CG7691 (uncharacterized protein)
Drosophila melanogaster, ChIP-Atlas target genes

Method: ChIP-seq peaks within 5 kb of the transcription start site, averaged over public experiments; at most 1,000 genes are listed

Genes ranked by mean peak score (1000):
ORY, MED7, Cap-H2, CG31272, bgcn, Pym, Mst84B, CG1965, CG1105, Snx27, mtSSB, CG6126, CG31287, ave, Rpn6, ND-B15, CG10151, AttB, AttA, CG14442, CG14441, CG14440, Nrg, RhoGAP93B, CG7044,
Tbc1d22, Sam-S, Nhe1, Creld, Sry-delta, Sry-alpha, CG4502, tej, nanos, CG5835, CG11779, Epg5, RpL32, CG7943, ocn, janB, janA, ZIPIC, Sry-beta, Fer2, CG5916, Mic26-27, Gp150, Vml, CG2924,
Grp170, CG11964, RtcB, Pax, CG13085, Alp12, pds5, otk2, Mppe, His4:CG33909, His4:CG33907, His4:CG33905, His4:CG33903, His4:CG33901, His4:CG33889, His4:CG33887, His4:CG33885, His4:CG33883, His4:CG31611, His3:CG33866, His3:CG33863, His3:CG33860, His3:CG33857, His3:CG33854, His3:CG33851,
His3:CG33848, His3:CG33845, His3:CG33842, His3:CG33839, His3:CG33836, His3:CG33833, His3:CG33830, His3:CG33827, His3:CG33824, His3:CG33821, His3:CG33818, His3:CG33815, His3:CG33812, His3:CG33809, His3:CG33806, His3:CG33803, His3:CG31613, His2B:CG33910, His2B:CG33908, His2B:CG33906, His2B:CG33904, His2B:CG33902, His2B:CG33900, His2B:CG33898, His2B:CG33896,
His2B:CG33894, His2B:CG33892, His2B:CG33890, His2B:CG33888, His2B:CG33886, His2B:CG33884, His2B:CG33882, His2B:CG33880, His2B:CG33878, His2B:CG33876, His2B:CG33874, His2B:CG33872, His2B:CG33870, His2B:CG17949, His2A:CG33829, His2A:CG33826, His2A:CG33823, His2A:CG33820, His2A:CG33817, His2A:CG33814, His2A:CG33808, His2A:CG31618, His1:CG33864, His1:CG33849, His1:CG33846,
His1:CG33843, His1:CG33840, His1:CG33837, His1:CG33813, His1:CG33804, His1:CG31617, wgn, kibra, CG7530, CG8617, CG8613, slo, Ppox, Coq7, CG31126, nclb, Taf5, Pex6, CG30016, CG30015, ppk6, Hacl, PolA1, CG5273, CG5254,
CG11858, CG11857, Kdsr, Rpp25, PGAP3, Hsepi, CG9410, CG17266, hts, CalpA, PpD3, CG34409, CG31415, CG12948, Sting, Prosalpha7, Orc6, CG1671, Usp5, CG11537, BtbVII, Alg2, CG5510, CG13606, mnb,
Gss2, Gss1, CG6788, CG12985, IntS8, Fen1, RpLP1, CG13692, CG13690, CG11885, BBS8, mRpL35, Theg, Mitofilin, Idh3b, CkIalpha, Sik3, CG44435, CG44434, CG44433, CG42855, Spn, sced, Dpit47, Adf1,
su(w[a]), Rpp21, Cdc45, CG14630, GNBP2, GNBP1, Capr, chif, CaBP1, CG4455, Hyls1, CG44666, CG43711, CG43710, CG43709, PGAP5, CG8475, CG8460, Ubc6, Jhbp3, msopa, Sfp79B, Rrp40, RpLP0, Rim2,
Eno, CG7133, CG7130, CG31937, CG17652, CG17646, Dci, Oatp30B, hdm, Ykt6, Mgat1, CG43308, bigmax, Hmu, CG3368, CG3348, FAM21, CG9945, CG11180, CG9636, CG33722, CG18749, CG15864, Ada2b, THADA,
Hers, CG34460, CG34459, Sf3a1, Irc, psidin, PIG-L, CG7289, CG15362, CG15356, Pep, CG43085, Tpr2, Nepl8, CG4866, CG4853, CtsK2, CG34193, APC10, CG8252, CG30349, CCT8, CG6325, Su(var)2-HP2, Sec61beta,
CPT2, CG12863, p24-2, Unc-115b, CG32939, CG18542, prg, dachs, Agpat2, Mapmodulin, Elk, mRpL19, Unc50, CG8043, CG33325, CG11755, pug, CG46459, CG14683, rdhB, Sar1, PIG-U, Dh31, CG13097, CG13096,
Or9a, Neb-cGP, osa, Pxt, tHMG2, tHMG1, Pfdn5, CG5376, CCT1, CrebB, Sik2, CG4281, CG4194, CG14054, Enoph, CG12163, CG1113, CG31122, CG10864, mRpL4, cact, CG4440, CG4278, trem, Regnase-1,
idc, wmd, pita, levy, Dcp-1, AIMP3, glo, Kyat, COX5A, CG5946, Cubn2, CG14130, CG3744, CG31381, CG11089, Flo2, CG32590, CG14410, Grx5, piwi, TTLL4A, CG12253, aux, CG31516, topi,
Whamy, RpS29, CG12947, Pde11, CG15160, RIOK2, Mtch, Mkp, GlnRS, CG34140, CG13875, CG11891, CG11889, eIF3f1, Tnpo-SR, Snapin, Rbf, HemK2, CG16989, Ube3a, Plod, CG7650, CG7600, CG42671, CG13449,
Tina-1, CG3760, CG30427, CG2811, sip1, CG14006, CG11149, CG11030, Rs1, RagC-D, Gasz, CG8708, CG30373, SMC1, Hsp68, CG6000, kat-60L1, jagn, CG2082, bun, gb, XNP, Map205, CG6066, CG5880,
CG5815, CG5116, CG42488, tinc, Odj, Nnk, CG17801, Alg1, mys, fs(1)h, chk, Zip42C.2, Zip42C.1, CG45092, eIF3c, CG30109, CG30108, CCHa1-R, SCCRO4, Pex23, CG32225, ast, S, Atg4a, cerv,
CG9215, CG8097, CG7872, Alp11, Spec2, RpL13A, CG31551, Dph4, Rab35, Phf7, sage, eyg, Vps16A, TrpRS, CG32102, CG10616, Pcif1, CG11396, CG33120, CG31752, CG10600, stnB, stnA, rux, MCTS1,
FucTC, CG5937, msl-1, CG10336, jvl, eff, CG14657, BBS5, rdog, eIF2D, Slbp, Rpn2, Pglym78, Lk, CG34039, mthl10, mth, Ptpmeg, CG6912, CG42788, squ, her, grp, Trpgamma, Sirt7,
CG11843, CG11842, CG11841, lectin-22C, Su(dx), CG42296, nmo, Pop4, HP4, CG8209, CG8042, boca, Vps13, Rpe, rut, robo1, Obp59a, Obp58b, CG30259, p24-1, CG10347, ATP7, omd, flfl, Sdhaf3,
Dhfr, Der-2, nsr, Ugt317A1, RpS24, CG3746, CG34446, CG34445, CG30195, CG2852, Rab21, Coa7, spas, Miro, CG7988, CG7183, CG14314, vers, ssp, CG11560, gammaTub23C, Rrp1, CG9643, CG9641, CG3165,
snama, CG16786, Hsp110, CG6661, CG6650, wrapper, TFAM, Srp14, Rtf1, Liprin-gamma, EloB, CG5412, CG34008, mub, P5CDh1, CG14563, Usp7, Cyp318a1, Cyp311a1, msl-2, Pif1, Pgant4, ND-PDSW, CG31776, CG15468,
mi, RabX1, Ir60e, ITP, CG4622, CG13585, CG11413, rngo, Cdc50, NSD, BOD1, Hsp83, CG42525, CG14966, CG14965, CG14958, CG14957, hng2, Pif1B, Pif1A, CG9839, CCT7, snRNP-U1-70K, Sumo, sip2,
heph, Coprox, CG2003, PolG1, Polr2C, Orc5, GatC, Fer1, PolG2, CG31493, CG31248, CG10068, Arpc1, Spn28F, Pvr, CG43057, CG14277, Top1, yellow-e3, yellow-e2, mnd, GILT1, CG5114, Dpm3, CG3349,
alph, CG7567, CG31041, CG11470, RhoL, CG8149, Rab19, CG7201, CG13671, Arl5, fra, Tom40, Rab39, Pdp, hppy, Josd, pod1, C3G, aurA, Hsp70Ab, Hsp70Aa, GC1, CG3281, CG12213, Corp,
CG1636, CG15343, vig, ewg, caz, UQCR-14, CG3777, CG32576, stai, CG9175, xit, nonC, Nf-YC, Atx-1, mtDNA-helicase, RpS2, Bka, kto, Papss, grsm, Spc25, Cyp304a1, CG14384, Zdhhc8, BCL7-like,
SmD3, Samtor, Oda, CG3565, CG3548, CG34232, CG13587, CG13177, ATPsynF, Tsr1, CG5004, sud1, PIG-S, Mink, CG11168, sau, papi, CG15387, Coa8, CG14818, CG14817, CG14805, mRpL51, jar, Uba4,
Sgp, Orct2, Orct, Dbp45A, Nadk2, CG13742, Bulli, CG10147, brun, CG2614, fzy, cni, c(2)M, Syx5, GMF, CG5861, Pex10, Pcyt2, CG12099, Sec61alpha, Pka-R1, Daxx, CG9536, ftz-f1, eca,
Rad51D, Ent1, CG9444, CG8046, CG8008, CG42382, Ptpmeg2, CG7457, CG3106, ms(3)K81, SPARC, Rb97D, CG5500, goe, PIG-C, Drsl5, Drsl4, Drsl3, Drsl2, Dpm2, CG12016, mIF3, garz, Rubicon, CG8841,
CG12118, CG12106, CG12057, CG12056, CAH3, inc, CG14795, veli, shams, mRpL42, Stt3B, PQBP1, PIG-N, Cdc2rk, CG12920, CG11920, CG11839, CG11836, IKKepsilon, CG31678, ovm, CG31975, CG31974, CG11454, eIF4E6,
CG1951, CG14518, enc, eIF2gamma, Zip88E, Su(var)3-9, Set, Scsalpha1, Ptp61F, PIG-B, CG32263, CG32262, CG14864, Acp63F, ATPsynO, 312, wapl, fz3, RpL22, Cyp4d1, CG3630, fd3F, HIP, gammaCOP, cyst,
mRpS6, Vps15, Cip4, CG8420, CG33514, CG11342, Cul5, Bicra, XRCC1, CanB, CG3309, ebd1, CG3386, CG17129, Pi3K68D, twy, CG10907, gudu, CG5149, Df31, Ac3, Nipsnap, alpha-Man-IIb, Xbp1, Magi,
Hmg-2, CG9593, CG9406, CG15657, CG3626, RpS30, CG15696, rump, Rlb1, Ras85D, OstDelta, CG18635, CG14488, meigo, Usp8, SNF4Agamma, Phm, Pask, Crag, CG30178, CG12659, CG12081, lost, Yip1d1, Vha68-1,
mTor, RNaseX25, CG9855, CG9853, CG14647, Vps51, CG15073, Ehbp1, Dark, Paip1, Nf1, ena, CG15118, CG15111, raskol, Ccdc85, wake, loco, CG4610, tay, shi, bocks, P58IPK, MSBP, CG8312,
CG15916, nsl1, c(3)G, Uros2, CG30389, Acyp2, beta-PheRS, PCID2, CG6083, CG32091, Apt1, Akr1B, Taf9, Ucp4A, CG8142, PhKgamma, G9a, CG3038, Vps36, Liprin-beta, SCaMC, ArfGAP1, zf30C, und, Taf11,
pdgy, eag, Sac1, Psf1, Klp61F, CG9133, CG9130, Bfc, CG9030, CG32318, Tango6, Nak, tex, Ctr1B, Coq2, CG7483, CG11698, CG11694, CG11693, stl, TTLL4B, CycB, Cep97, Rab10, CG17068,
CG3609, CG3597, CG15390, Atxn7, Unc-115a, Tfb5, SelT, Rtnl1, CG31917, scny, Txl, Ppat-Dpck, Hira, CG15478, CG10576, sqz, mrn, cm, Nsun5, CG4593, CG42359, sloth2, sloth1, CG3032, Ufsp2,
CG12301, AIMP2, ko, Paip2, Mbs, ICA69, Diap1, CG7381, CG7091, CG31342, CG10565, Tace, Nph, Nlp, Lap1, CG7912, CG4332, CG4318, CG34298, CG12853, CG12096, Bap60, Agps, mRpL2, Ufd1,
NaPi-III, FoxK, CG8950, Mov10, bcn92, Zip99C, Pgd, CG34133, PIG-O, CG5174, mRpL30, a6, Trf4-1, Torsin, IntS4, HLH4C, Cbp80, CG32809, CG3062, CG15473, CG12112, xmas, slmo, baz, Pfas,
IPIP, CG9135, CG34179, CG13995, Grip163, CheA56a, CG30122, parvin, Rpp20, GC2, COX6B, CG33932, CG18809, Alr, twe, sev, Vago, PRL-1, EndoGI, CG4935, CG2076, CG2061, kis, Rpp30, Dus1
